response to superoxide (GO:0000303)
Caenorhabditis elegans, WormEnrichr library GO Biological Process GeneRIF Predicted zscore

Set type: genes predicted for the term from their co-expression with genes already linked to it

Genes (200):
aakb-1, aat-5, acy-3, aldo-1, apl-1, apm-1, arc-1, arrd-17, arrd-25, asb-2, asd-2, asg-2, atgp-1, bam-2, C02B10.3, C08G5.7, C11E4.6, C15H9.9, C17H11.6, C18D11.1, C24A3.2, C26D10.6, C29H12.6, C46G7.2, C46H11.10,
C49A1.10, camt-1, ccb-1, cdk-14, cdka-1, cex-2, clip-1, cnb-1, cor-1, cpna-5, deb-1, dep-1, DH11.5, dim-1, dlk-1, dyc-1, E01G6.2, efn-2, egal-1, egl-13, egl-30, egl-44, elt-3, F07H5.4, F10E7.9,
F14B8.6, F21D12.3, F28E10.1, F32B5.7, F33G12.6, F38B2.4, F40A3.6, F42C5.9, F42H10.3, F43B10.1, F44B9.2, F47B8.2, F53A10.2, F54E4.3, F55A11.6, F57A8.1, faxc-2, fbxl-1, fdgt-1, frm-3, ftt-2, gar-3, gei-15, gid-2, glb-11,
got-1.2, gpa-7, gpd-2, gpd-3, gtf-2A2, H01G02.3, H10E21.5, his-35, his-71, hlh-30, hsp-25, iff-2, inx-1, inx-13, inx-17, inx-5, jnk-1, jph-1, K11H12.7, kgb-1, kin-1, kin-2, kin-29, ldh-1, lec-3,
lim-9, lron-3, M117.1, mab-31, madd-2, magu-2, marc-5, mce-1, mif-2, miz-1, mlp-1, mmad-1, mup-2, mvk-1, ncs-2, ndrr-2, nhr-1, nhr-100, nhr-14, nhr-3, nhr-40, nssp-60, nssp-70, pat-4, pes-4,
pitp-1, pmpl-1, ptl-1, R02F11.3, R05D7.1, R07G3.8, rab-19, rab-3, ras-1, ras-2, rei-2, rfip-1, rgs-1, rgs-6, rpl-11.2, rpl-23A.1, rpy-1, rsbp-1, saeg-1, sek-1, sem-4, set-30, sfxn-5, sipa-1, sir-2.2,
slc-25A10, snf-11, soc-2, somi-1, spv-1, sup-1, sup-12, T01G1.2, T10B10.4, T12A7.2, T13H5.1, T14B1.1, T19C3.4, T28D6.4, tax-6, tmem-184, tns-1, tpa-1, ucr-2.1, unc-1, unc-108, unc-115, unc-36, unc-43, unc-64,
unc-83, unc-9, unc-95, unc-96, unc-97, vab-9, vha-1, vha-14, vha-17, W05B5.1, W06A7.2, W06H8.6, wah-1, Y37D8A.16, Y43E12A.2, Y44A6D.3, Y82E9BR.14, Y97E10C.1, zag-1, ZC190.4, ZC443.3, zipt-13, ZK265.7, ztf-27, zyx-1
